Organism: Gallus gallus
Source: Gene Ontology annotations
Aspect: biological process
Evidence codes: IBA biological aspect of ancestor; IEA electronic annotation

Genes annotated directly (2):
- SUCLG1 (succinate-CoA ligase alpha subunit): involved in, IBA; IEA
- SDHD (succinate dehydrogenase complex subunit D): involved in, IBA; IEA

Genes annotated directly: involved in, IBA (5):
IDH1 IDH2 MDH1B OGDH OGDHL

Genes annotated directly: involved in, IEA (10):
- SDHB (succinate dehydrogenase complex iron sulfur subunit B)
- SDHA (succinate dehydrogenase complex flavoprotein subunit A)
- DLD (dihydrolipoamide dehydrogenase)
- ACO2 (aconitase 2)
- SDHC (succinate dehydrogenase complex subunit C)
- SUCLG2 (succinate-CoA ligase GDP-forming beta subunit)
- SUCLA2 (succinate-CoA ligase ADP-forming beta subunit)
- DLST (dihydrolipoamide S-succinyltransferase)
- L2HGDH (L-2-hydroxyglutarate dehydrogenase)
- MRPS36 (mitochondrial ribosomal protein S36)

Genes annotated directly: involved in, IEA; IBA (5):
- CS (citrate synthase)
- FH (fumarate hydratase)
- IDH3A (isocitrate dehydrogenase 3 (NAD(+)) alpha)
- IDH3B (isocitrate dehydrogenase 3 (NAD(+)) beta)
- MDH2 (malate dehydrogenase 2)

GO term: tricarboxylic acid cycle
A nearly universal metabolic pathway in which the acetyl group of acetyl coenzyme A is effectively oxidized to two CO2 and four pairs of electrons are transferred to coenzymes. The acetyl group combines with oxaloacetate to form citrate, which undergoes successive transformations to isocitrate, 2-oxoglutarate, succinyl-CoA, succinate, fumarate, malate, and oxaloacetate again, thus completing the cycle. In eukaryotes the tricarboxylic acid is confined to the mitochondria. See also glyoxylate cycle.
Identifier: GO:0006099
Synonyms: citric acid cycle; Krebs cycle; oxidative TCA cycle; TCA cycle
Parent terms: is a primary metabolic process; part of aerobic respiration
Child terms with annotated genes: 2-oxoglutarate decarboxylation to succinyl-CoA (1)
